# cerebellar ataxia

Organism: Homo sapiens
Source: Harmonizome dataset DISEASES Text-mining Gene-Disease Association Evidence Scores
Set type: disease
Association: gene-disease associations from automated text-mining of biomedical literature
Measurement: association by text-mining

A cerebellar disease characterized by ataxia originating in the cerebellum. (Human Disease Ontology, DOID_0050753)

Genes (322):
ATXN3, APTX, SETX, CACNA1A, PLEKHG4, ATXN7, PDYN, SPTBN2, ATXN10, SACS, PRKCG, TWNK, GAD2, ATM, SIL1, COQ8A, TTPA, BEAN1, SYNE1, PPP2R2B, KCNC3, TTBK2, ITPR1, ANO10, AFG3L2,
WDR81, ATXN2, ATP8A2, L2HGDH, DARS2, HOMER3, DPYSL5, VLDLR, ATCAY, COQ2, FXN, ATXN1, PRNP, GRM1, SRD5A3, ADCK2, ZFYVE26, GRID2, ARHGAP26, AFP, FMR1, POLG, KIF1C, NOP56, NPC1,
FGF14, CACNA2D2, DARS1, BCS1L, NPC2, ANKFY1, TDP1, AMPH, SUMF1, CYP27A1, CP, PDSS2, CNTNAP2, PTPRB, ATN1, CACNG2, GJC2, CHCHD10, TBP, ABHD12, SPG11, COQ9, EIF2B5, SLC6A19, KCNA1,
MRE11, SBF2, NFASC, MVK, SRSF9, ITM2B, CALB1, TGM6, EIF2B1, TRH, STUB1, DDX19B, DNER, TRPC3, RELN, ZNF592, GBA2, PHYH, TOE1, HEXA, MAPK8IP2, PTPRZ1, HTR1A, PIK3R5, CRIPT,
DLGAP4, RBM10, CACNB4, NPHP1, BARHL1, SPG7, COX20, TTC19, GABBR1, EIF2B4, ATP2B2, KIF20B, DNMT1, INPP4A, CLMN, KIF14, MTMR2, GDAP1, CD79A, SLC1A6, GAN, DPYSL4, TSHZ3, CA8, KCNC1,
KCNC2, AP5Z1, RPL27A, PRX, PANK2, AFF2, CBLN1, CHD6, FTL, SLC12A6, SEZ6L2, HEXB, CCDC88C, POLR3B, DNAJC19, SCN8A, PLA2G6, SPG21, ETF1, SCAI, GLB1, SLC25A15, HSPA5, HYCC1, POLR3A,
KCNMA1, FTH1, TMEM185A, STRN, SOX1, GPR4, GBX2, PARP9, KCNN3, CSTB, AHI1, CDK14, MLC1, TSEN54, NDUFV1, PARK7, PNKP, GLUD2, CERS1, PMM2, GABRA3, NKX1-1, KCND3, ARHGEF10, RNF115,
SFTPC, NEDD4, ZIC4, CARD16, NUP62, PNMA2, LGR4, ACRBP, SMARCA1, GAD1, NEFL, CAMTA1, ATP2B3, PLP1, PSEN1, SLC17A7, STAC, ARSA, PIP5K1B, LSM1, GRIA2, LIG3, SLC1A5, REEP1, CYREN,
CAMP, SPAST, KIF1B, CEP290, MORF4, GRM5, ENO2, CTDP1, ATP1A2, PHGDH, SYP, KHSRP, XRCC1, EGR2, JPH3, USP14, CLTRN, AK5, FOLR1, PCBD1, LGI1, PIK3CG, ABCB7, PEX2, MBTPS2,
ZIC1, DPP6, TNC, TMEM67, ETFDH, TF, XPA, SIAH2, GNRH1, IMPACT, ZNF569, ZNF501, ZNF763, ZNF629, POMC, NAGS, STIP1, FLOT2, IGF1, NPTX2, PCNT, NDRG1, ZNF44, APOH, RICTOR,
FGF8, RAI1, GFAP, CST7, SLC1A3, PAX6, TENM1, TPPP, MLF1, BCL6B, RPS6KB2, GHRH, NEU3, IREB2, UBTF, VPS13A, KCNA2, ATP1A3, NPAT, TTR, NPHP3, MLLT3, SMUG1, SRSF1, ACO2,
MFN2, CKAP5, GRIN2A, SDF4, CA1, SEL1L, SOX10, GML, B4GALNT1, GRIA1, DNAH8, HES4, H2AX, GRIA3, GJA3, CLCN2, BDNF, FNDC3A, PABPC1, MANBA, PANK1, ACO1, DCPS, HSD17B4, LITAF,
GRIK1, AAAS, ZNF436, DHH, OPA3, HINT1, LYST, NPHP4, RPGRIP1L, AARS1, RAB3A, RD3, DNAJA1, EN2, KIF21A, THEM5, CLN6, FHIT, TNFRSF14, NUCLEOLIN, RAD51, NPM1
